Organism: Mus musculus
Source: Alliance of Genome Resources curated wild-type expression
Aspect: anatomical structure

Genes expressed here (55):
- Itgb1 (integrin beta 1 (fibronectin receptor beta)): (TS23, RNA in situ) PMID:9019241
- Kcnmb1 (potassium large conductance calcium-activated channel, subfamily M, beta member 1): (TS26, RT-PCR) PMID:24790087
- Robo4 (roundabout guidance receptor 4): (TS28, immunohistochemistry) PMID:30455415; (TS28, RT-PCR) PMID:30455415
- Pkd1 (polycystin 1, transient receptor potential channel interacting): (TS17, RNA in situ) PMID:10213389; (TS20, RNA in situ) PMID:10781953
- Pdgfb (platelet derived growth factor subunit B): (TS20, immunohistochemistry) PMID:7588258
- Lrp2 (low density lipoprotein receptor-related protein 2): (TS20, immunohistochemistry) PMID:26822476; (TS19, immunohistochemistry) PMID:26822476
- Kcnmb2 (potassium large conductance calcium-activated channel, subfamily M, beta member 2): (TS26, RT-PCR) PMID:24790087
- Bmx (BMX non-receptor tyrosine kinase): (TS28, RNA in situ) PMID:9323053
- Tgfb2 (transforming growth factor, beta 2): (TS21, RNA in situ) PMID:12815630
- Gja4 (gap junction protein, alpha 4): (TS23, immunohistochemistry) PMID:10842360; (TS24, immunohistochemistry) PMID:10842360; 3 more
- Myh11 (myosin, heavy polypeptide 11, smooth muscle): (TS22, knock-in reporter) PMID:33356387
- Fgf14 (fibroblast growth factor 14): (TS22, RNA in situ) PMID:10640713
- Lox (lysyl oxidase): (TS21, RNA in situ) PMID:12524683
- Flna (filamin, alpha): (TS21, immunohistochemistry) PMID:20549728
- Erg (ETS transcription factor): (TS17, RNA in situ) PMID:12466854
- Prrx1 (paired related homeobox 1): (TS22, RNA in situ) PMID:7577675; (TS20, RNA in situ) PMID:7577675
- Insr (insulin receptor): (TS20, immunohistochemistry) PMID:30909860
- Gata6 (GATA binding protein 6): (TS23, immunohistochemistry) PMID:14516673
- Pecam1 (platelet/endothelial cell adhesion molecule 1): (TS21, immunohistochemistry) PMID:18508041; (TS22, immunohistochemistry) PMID:18508041; 4 more
- Adarb1 (adenosine deaminase, RNA-specific, B1): (TS17, RNA in situ) PMID:12466854
- Pkd2 (polycystin 2, transient receptor potential cation channel): (TS20, RNA in situ) PMID:10781953
- Cdh5 (cadherin 5): (TS21, immunohistochemistry) PMID:30204931; (TS20, immunohistochemistry) PMID:30204931; 1 more
- Tfap2b (transcription factor AP-2 beta): (TS26, RT-PCR) PMID:24790087
- Postn (periostin, osteoblast specific factor): (TS22, RNA in situ) PMID:15907457
- Ly6e (lymphocyte antigen 6 family member E): (TS20, immunohistochemistry) PMID:11784869
- Dhh (desert hedgehog): (TS19, RNA in situ) PMID:7589793; (TS22, RNA in situ) PMID:7589793
- Tgfb3 (transforming growth factor, beta 3): (TS21, RNA in situ) PMID:12815630; (TS20, RNA in situ) PMID:12815630
- Clca3a2 (chloride channel accessory 3A2): (TS26, RT-PCR) PMID:24790087
- Plekhg5 (pleckstrin homology and RhoGEF domain containing G5): (TS20, immunohistochemistry) PMID:18757825
- Cxcr4 (C-X-C motif chemokine receptor 4): (TS26, RT-PCR) PMID:24790087
- Setd4 (SET domain containing 4): (TS17, RNA in situ) PMID:12466854
- Fzd2 (frizzled class receptor 2): (TS20, RNA in situ) PMID:11303904; (TS26, RNA in situ) PMID:11303904; 1 more
- Kcne1 (potassium voltage-gated channel, Isk-related subfamily, member 1): (TS21, knock-in reporter) PMID:12741710
- Foxf1 (forkhead box F1): (TS26, RT-PCR) PMID:24790087
- Eln (elastin): (TS28, RT-PCR) PMID:32801116
- Mtus2 (microtubule associated tumor suppressor candidate 2): (TS22, RNA in situ) PMID:19806667
- Gpc4 (glypican 4): (TS21, RNA in situ) PMID:7657705
- Slit2 (slit guidance ligand 2): (TS26, RT-PCR) PMID:24790087
- Memo1 (mediator of cell motility 1): (TS17, RNA in situ) PMID:12466854
- Cspg4 (chondroitin sulfate proteoglycan 4): (TS28, immunohistochemistry) PMID:26543095
- Atoh8 (atonal bHLH transcription factor 8): (TS20, knock-in reporter) PMID:23836893
- Fbln5 (fibulin 5): (TS28, RT-PCR) PMID:32801116
- Sost (sclerostin): (TS27, knock-in reporter) PMID:23994639; (TS27, RNA in situ) PMID:17195180; 2 more
- Gja5 (gap junction protein, alpha 5): (TS20, knock-in reporter) PMID:26708418; (TS19, knock-in reporter) PMID:26708418
- Kcnma1 (potassium large conductance calcium-activated channel, subfamily M, alpha member 1): (TS26, RT-PCR) PMID:24790087
- Hey2 (hairy/enhancer-of-split related with YRPW motif 2): (TS21, RNA in situ) PMID:10692439
- Vasn (vasorin): (TS28, RNA in situ) PMID:15247411
- Tbx1 (T-box 1): (TS20, knock-in reporter) PMID:26708418; (TS20, knock-in reporter) PMID:11971873; 1 more
- Ep300 (E1A binding protein p300): (TS22, immunohistochemistry) PMID:19272189
- Acta2: (TS28, RT-PCR) PMID:32801116; (TS17, immunohistochemistry) PMID:8905017; 1 more
- Adamts5 (ADAM metallopeptidase with thrombospondin type 1 motif 5): (TS22, knock-in reporter) PMID:21749862
- Grik2 (glutamate receptor, ionotropic, kainate 2 (beta 2)): (TS26, RT-PCR) PMID:24790087
- Ccn1 (cellular communication network factor 1): (TS20, RNA in situ) PMID:1419914; (TS22, RNA in situ) PMID:1419914; 1 more
- Ccbe1 (collagen and calcium binding EGF domains 1): (TS21, knock-in reporter) PMID:30204931
- Tgfbi (transforming growth factor, beta induced): (TS22, RNA in situ) PMID:15907457; (TS26, RT-PCR) PMID:24790087; 1 more

Further genes annotated to more specific terms (31):
Adamts10, Carmn, Crim1, Csrp2, Cxcl12, Dach1, Dll1, Efnb2, Emcn, Eng, Ephb4, F3, Gjc1, Golim4, Hey1, Heyl, Igfbp5, Itpk1, Jag1, Kdr, Maob, Notch1, Nr2f2, Pdlim7, Pitpnb,
Popdc1, Synpo2l, Tagln, Tagln2, Tmem100, Wt1

Structure: ascending aorta
Identifier: EMAPA:17014
Synonyms: ascending thoracic aorta
Parent terms: part of arterial system; part of aortico-pulmonary spiral septum; part of thoracic aorta
Child terms with annotated genes: coronary artery (43)
